Gene list: Chronic Eosinophilic Leukemia
Species: Homo sapiens
Database: Harmonizome dataset DisGeNET Gene-Disease Associations
Link: https://www.disgenet.org/browser/0/1/0/C0346421
Set type: disease
Association: gene-disease associations curated from genetic association studies
Measurement: genetic association by data aggregation from genome-wide association and other genetic association studies

Genes (41):
NOS2, CASP3, CX3CR1, IL5RA, CEL, P2RY12, MT-CO2, KIT, TGFB2, SIGLEC8, EBI3, ABL1, PTEN, PCM1, PDGFRA, OSM, NELL2, RRAGA, ETV6, STAT5B, GCC2, CDK5RAP2, BCR, MPL, GPR160,
CCDC88C, IL5, SELP, JAK2, IL18R1, CBLIF, STAT3, FIP1L1, PIAS1, IFNG, PDGFRB, CCL25, STAT5A, NRP2, FGFR1, FCER2
